Set: alpha2
Organism: Homo sapiens
Source: Harmonizome dataset GeneRIF Biological Term Annotations
Set type: biological term
Association: gene-biological term associations from literature-supported statements describing functions of genes
Measurement: association by literature curation

Genes (99):
- A2M (alpha-2-macroglobulin)
- ACACA (acetyl-CoA carboxylase alpha)
- ADM (adrenomedullin)
- ADRA2A (adrenoceptor alpha 2A)
- ADRA2B (adrenoceptor alpha 2B)
- ARHGEF9 (Cdc42 guanine nucleotide exchange factor 9)
- ATP1A2 (ATPase Na+/K+ transporting subunit alpha 2)
- ATP6V0A2 (ATPase H+ transporting V0 subunit a2)
- BCL2 (BCL2 apoptosis regulator)
- CAV1 (caveolin 1)
- CD109 (CD109 molecule)
- CD1E (CD1e molecule)
- CD4 (CD4 molecule)
- CDH1 (cadherin 1)
- CFB (complement factor B)
- CHKA (choline kinase alpha)
- CHKB (choline kinase beta)
- CHRNA2 (cholinergic receptor nicotinic alpha 2 subunit)
- COL1A1 (collagen type I alpha 1 chain)
- COL1A2 (collagen type I alpha 2 chain)
- COL3A1 (collagen type III alpha 1 chain)
- COL4A2 (collagen type IV alpha 2 chain)
- COL4A5 (collagen type IV alpha 5 chain)
- COL6A1 (collagen type VI alpha 1 chain)
- COL6A2 (collagen type VI alpha 2 chain)
- COMT (catechol-O-methyltransferase)
- EGFR (epidermal growth factor receptor)
- EGR1 (early growth response 1)
- EZH2 (enhancer of zeste 2 polycomb repressive complex 2 subunit)
- FCGRT (Fc gamma receptor and transporter)
- FERMT2 (FERM domain containing kindlin 2)
- FGF2 (fibroblast growth factor 2)
- FOS (Fos proto-oncogene, AP-1 transcription factor subunit)
- FOXO4 (forkhead box O4)
- GABRA2 (gamma-aminobutyric acid type A receptor subunit alpha2)
- GABRE (gamma-aminobutyric acid type A receptor subunit epsilon)
- GCG (glucagon)
- GLRA1 (glycine receptor alpha 1)
- GLRA2 (glycine receptor alpha 2)
- GNB3 (G protein subunit beta 3)
- GP6 (glycoprotein VI platelet)
- GPHN (gephyrin)
- GSTP1 (glutathione S-transferase pi 1)
- GUCY1B1 (guanylate cyclase 1 soluble subunit beta 1)
- H3-4 (H3.4 histone, cluster member)
- HBA1 (hemoglobin subunit alpha 1)
- HBA2 (hemoglobin subunit alpha 2)
- HBB (hemoglobin subunit beta)
- HLA-A (major histocompatibility complex, class I, A)
- HLA-DRB1 (major histocompatibility complex, class II, DR beta 1)
- HP (haptoglobin)
- HSPG2 (heparan sulfate proteoglycan 2)
- IFNA2 (interferon alpha 2)
- IFNB1 (interferon beta 1)
- IFNG (interferon gamma)
- IGFBP2 (insulin like growth factor binding protein 2)
- IGHA1 (immunoglobulin heavy constant alpha 1)
- IL13 (interleukin 13)
- IL13RA2 (interleukin 13 receptor subunit alpha 2)
- ITGA1 (integrin subunit alpha 1)
- ITGA2 (integrin subunit alpha 2)
- ITGA3 (integrin subunit alpha 3)
- ITGA6 (integrin subunit alpha 6)
- ITGB1 (integrin subunit beta 1)
- ITGB3 (integrin subunit beta 3)
- KPNA2 (karyopherin subunit alpha 2)
- LAMA2 (laminin subunit alpha 2)
- LAMA5 (laminin subunit alpha 5)
- LAMB1 (laminin subunit beta 1)
- LGALS3 (galectin 3)
- LIG4 (DNA ligase 4)
- LRG1 (leucine rich alpha-2-glycoprotein 1)
- LRP1 (LDL receptor related protein 1)
- MAPK9 (mitogen-activated protein kinase 9)
- MAT2A (methionine adenosyltransferase 2A)
- MMP12 (matrix metallopeptidase 12)
- NDEL1 (nudE neurodevelopment protein 1 like 1)
- NOS1 (nitric oxide synthase 1)
- OVOL2 (ovo like zinc finger 2)
- PAFAH1B1 (platelet activating factor acetylhydrolase 1b regulatory subunit 1)
- PAFAH1B2 (platelet activating factor acetylhydrolase 1b catalytic subunit 2)
- PAFAH1B3 (platelet activating factor acetylhydrolase 1b catalytic subunit 3)
- PRKAA1 (protein kinase AMP-activated catalytic subunit alpha 1)
- PRKAA2 (protein kinase AMP-activated catalytic subunit alpha 2)
- PRKAB1 (protein kinase AMP-activated non-catalytic subunit beta 1)
- PRKAB2 (protein kinase AMP-activated non-catalytic subunit beta 2)
- PRKAG1 (protein kinase AMP-activated non-catalytic subunit gamma 1)
- PRKAG2 (protein kinase AMP-activated non-catalytic subunit gamma 2)
- PRKAG3 (protein kinase AMP-activated non-catalytic subunit gamma 3)
- PTP4A3 (protein tyrosine phosphatase 4A3)
- PTPN6 (protein tyrosine phosphatase non-receptor type 6)
- RARA (retinoic acid receptor alpha)
- SERPINA1 (serpin family A member 1)
- SERPINF2 (serpin family F member 2)
- SLC4A11 (solute carrier family 4 member 11)
- SMAD2 (SMAD family member 2)
- TFRC (transferrin receptor)
- TGFB1 (transforming growth factor beta 1)
- TM4SF5 (transmembrane 4 L six family member 5)
